Organism: Homo sapiens
Source: miEAA, NPInter mature

microRNAs (7):
hsa-miR-106a-3p, hsa-miR-106b-3p, hsa-miR-16-1-3p, hsa-miR-20b-3p, hsa-miR-519d-3p, hsa-miR-526b-3p, hsa-miR-93-3p

microRNA set: RPH3AL
